Gene list: Urothelium cell:Undefined
Species: Homo sapiens
Database: Enrichr library CellMarker Augmented 2021
Set type: marker genes of a cell type
Resource: http://biocc.hrbmu.edu.cn/CellMarker/

Genes (96):
- PILRA (paired immunoglobin like type 2 receptor alpha)
- CEBPE (CCAAT enhancer binding protein epsilon)
- FPR2 (formyl peptide receptor 2)
- RETN (resistin)
- CD300LF (CD300 molecule like family member f)
- STAC3 (SH3 and cysteine rich domain 3)
- RPL7AP64 (ribosomal protein L7a pseudogene 64)
- PRKCD (protein kinase C delta)
- LILRA1 (leukocyte immunoglobulin like receptor A1)
- LILRA2 (leukocyte immunoglobulin like receptor A2)
- FBP1 (fructose-bisphosphatase 1)
- MNDA (myeloid cell nuclear differentiation antigen)
- LILRA3 (leukocyte immunoglobulin like receptor A3)
- OXER1 (oxoeicosanoid receptor 1)
- CXCR2P1 (C-X-C motif chemokine receptor 2 pseudogene 1)
- LRRC25 (leucine rich repeat containing 25)
- SERPINA1 (serpin family A member 1)
- RNASE6 (ribonuclease A family member 6)
- ASGR2 (asialoglycoprotein receptor 2)
- IL1RN (interleukin 1 receptor antagonist)
- LILRB2 (leukocyte immunoglobulin like receptor B2)
- CEBPA (CCAAT enhancer binding protein alpha)
- LGALS2 (galectin 2)
- SIRPB2 (signal regulatory protein beta 2)
- SIGLEC5 (sialic acid binding Ig like lectin 5)
- HCK (HCK proto-oncogene, Src family tyrosine kinase)
- CLEC12A (C-type lectin domain family 12 member A)
- ICAM3 (intercellular adhesion molecule 3)
- DENND1C (DENN domain containing 1C)
- TYROBP (transmembrane immune signaling adaptor TYROBP)
- TSPAN16 (tetraspanin 16)
- FCN1 (ficolin 1)
- C19orf38 (chromosome 19 open reading frame 38)
- OSCAR (osteoclast associated Ig-like receptor)
- LYZ (lysozyme)
- CEACAM3 (CEA cell adhesion molecule 3)
- FCGR1A (Fc gamma receptor Ia)
- NCF1C (neutrophil cytosolic factor 1C (pseudogene))
- TLR8 (toll like receptor 8)
- CD300C (CD300c molecule)
- CLEC10A (C-type lectin domain containing 10A)
- HSH2D (hematopoietic SH2 domain containing)
- CD300LB (CD300 molecule like family member b)
- LRG1 (leucine rich alpha-2-glycoprotein 1)
- S100A12 (S100 calcium binding protein A12)
- RNASE2 (ribonuclease A family member 2)
- FCGR1BP (Fc gamma receptor Ib, pseudogene)
- S100A9 (S100 calcium binding protein A9)
- SPI1 (Spi-1 proto-oncogene)
- CLEC4D (C-type lectin domain family 4 member D)
- CHST13 (carbohydrate sulfotransferase 13)
- TMEM150B (transmembrane protein 150B)
- SEMA4A (semaphorin 4A)
- TNFSF13 (TNF superfamily member 13)
- CSF3R (colony stimulating factor 3 receptor)
- CEACAM4 (CEA cell adhesion molecule 4)
- CD1D (CD1d molecule)
- CCR2 (C-C motif chemokine receptor 2)
- OR52K3P (olfactory receptor family 52 subfamily K member 3 pseudogene)
- MSRB1 (methionine sulfoxide reductase B1)
- ADGRG3 (adhesion G protein-coupled receptor G3)
- UPK3A (uroplakin 3A)
- LILRA4 (leukocyte immunoglobulin like receptor A4)
- FGD3 (FYVE, RhoGEF and PH domain containing 3)
- KCNQ1 (potassium voltage-gated channel subfamily Q member 1)
- LILRA5 (leukocyte immunoglobulin like receptor A5)
- RNASET2 (ribonuclease T2)
- ASCL2 (achaete-scute family bHLH transcription factor 2)
- SIGLEC14 (sialic acid binding Ig like lectin 14)
- DPEP2 (dipeptidase 2)
- FPR1 (formyl peptide receptor 1)
- RNASE3 (ribonuclease A family member 3)
- SIRPD (signal regulatory protein delta)
- NFAM1 (NFAT activating protein with ITAM motif 1)
- NCF1 (neutrophil cytosolic factor 1)
- NCF1B (neutrophil cytosolic factor 1B (pseudogene))
- CFD (complement factor D)
- SIGLEC20P (sialic acid binding Ig like lectin 20, pseudogene)
- APOBR (apolipoprotein B receptor)
- NAPSB (napsin B aspartic peptidase (pseudogene))
- SOWAHD (sosondowah ankyrin repeat domain family member D)
- CXCR2 (C-X-C motif chemokine receptor 2)
- SIGLEC7 (sialic acid binding Ig like lectin 7)
- GPBAR1 (G protein-coupled bile acid receptor 1)
- TNNI2 (troponin I2, fast skeletal type)
- FRAT1 (FRAT regulator of Wnt signaling pathway 1)
- ADGRE3 (adhesion G protein-coupled receptor E3)
- CXCR1 (C-X-C motif chemokine receptor 1)
- JAML (junction adhesion molecule like)
- MCEMP1 (mast cell expressed membrane protein 1)
- FUT7 (fucosyltransferase 7)
- PRAM1 (PML-RARA regulated adaptor molecule 1)
- PTPN6 (protein tyrosine phosphatase non-receptor type 6)
- HK3 (hexokinase 3)
- FFAR2 (free fatty acid receptor 2)
- CX3CR1 (C-X3-C motif chemokine receptor 1)
